Disease: sarcoidosis
Species: Drosophila melanogaster
Database: Alliance of Genome Resources disease annotations
Description: A hypersensitivity reaction type IV disease characterized by the growth of collections of inflammatory cells (granulomas) in multiple organs.
Identifier: DOID:11335
Synonyms: Besnier Boeck disease; Besnier Boeck Schaumann Syndrome; Boeck's Disease; Boeck's Sarcoid; Boeck Disease; Boeck Sarcoid
Parent terms: is a lymphoproliferative syndrome; is a hypersensitivity reaction type IV disease
Child terms with annotated genes: pulmonary sarcoidosis (17)
Evidence codes: IEA electronic annotation

Associated genes (14):
- Acer (Angiotensin-converting enzyme-related): implicated via orthology, IEA based on ACE (Hsa)
- Ance (Angiotensin converting enzyme): implicated via orthology, IEA based on ACE (Hsa)
- Ance-2 (Ance-2): implicated via orthology, IEA based on ACE (Hsa)
- Ance-3 (Ance-3): implicated via orthology, IEA based on ACE (Hsa)
- Ance-4 (Ance-4): implicated via orthology, IEA based on ACE (Hsa)
- Ance-5 (Ance-5): implicated via orthology, IEA based on ACE (Hsa)
- Cht10 (Chitinase 10): marker via orthology, IEA based on CHIT1 (Hsa)
- Cht11 (Chitinase 11): marker via orthology, IEA based on CHIT1 (Hsa)
- Cht7 (Chitinase 7): marker via orthology, IEA based on CHIT1 (Hsa)
- Cht8 (Chitinase 8): marker via orthology, IEA based on CHIT1 (Hsa)
- CtsL2 (Cathepsin L2): marker via orthology, IEA based on CTSS (Hsa)
- CtsL3 (Cathepsin L3): marker via orthology, IEA based on CTSS (Hsa)
- lectin-24A (lectin-24A): marker via orthology, IEA based on SFTPD (Hsa)
- Mvl (Malvolio): implicated via orthology, IEA based on SLC11A1 (Hsa)

Further genes annotated to more specific terms (15):
Muc11A, Muc12Ea, Idgf5, Idgf3, Ho, Idgf6, Toll-9, Tehao, Idgf1, Nos, sr, Tl, Idgf2, Idgf4, Cht9
